# AIYR

Organism: Caenorhabditis elegans
Source: WormBase anatomy annotations

Amphid interneuron

Genes expressed here (84):
- abi-1 (SH3 domain-containing protein): WBPaper00032514
- acc-2 (Acetylcholine-gated chloride channel subunit acc-2): uncertain, WBPaper00060815
- acr-14 (AcetylCholine Receptor): WBPaper00025141; WBPaper00030839
- aex-2 (G-protein coupled receptor aex-2): WBPaper00064204
- aho-3 (Alpha/beta hydrolase domain-containing protein aho-3): WBPaper00024232; WBPaper00040997
- alr-1 (Homeobox ARX homolog alr-1): WBPaper00060123 | enriched, WBPaper00061340; WBPaper00065841
- atg-2 (Autophagy-related protein 2): WBPaper00049794
- atg-9 (Autophagy-related protein 9): WBPaper00049794
- bicd-1 (Protein bicaudal D homolog): uncertain, WBPaper00044287
- bus-18 (Lysophosphatidylinositol acyltransferase 10): WBPaper00036723 | enriched, WBPaper00061340; WBPaper00065841
- cam-1 (Tyrosine-protein kinase receptor cam-1): WBPaper00003851
- cdc-42 (Cell division control protein 42 homolog): WBPaper00059357
- ceh-10 (Homeobox protein ceh-10): WBPaper00002186; WBPaper00033076; WBPaper00060123 | enriched, WBPaper00061340; WBPaper00065841
- ceh-23 (Homeobox protein ceh-23): WBPaper00024232; WBPaper00060123 | enriched, WBPaper00065841
- cfz-2 (Frizzled-2): WBPaper00054820
- cho-1 (High-affinity choline transporter 1): WBPaper00049020; WBPaper00060815 | enriched, WBPaper00061340
- cnb-1 (EF-hand domain-containing protein;Protein phosphatase 2B regulatory subunit cnb-1): WBPaper00005148
- coel-1 (Tubulin-specific chaperone cofactor E-like protein): WBPaper00044287 | enriched, WBPaper00061340
- daf-16 (Forkhead box protein O): WBPaper00040402
- del-4 (Amiloride-sensitive sodium channel): WBPaper00053550
- dkf-2 (Serine/threonine-protein kinase dkf-2): WBPaper00035080 | enriched, WBPaper00061340
- dmsr-1 (G-protein coupled receptor dmsr-1): WBPaper00050831 | enriched, WBPaper00061340
- dop-5 (G-protein coupled receptors family 1 profile domain-containing protein): WBPaper00050525
- exc-7 (RRM domain-containing protein): WBPaper00058767 | enriched, WBPaper00061340
- F54E4.4 (ShKT domain-containing protein): WBPaper00024232 | enriched, WBPaper00061340; WBPaper00065841
- fax-1 (Nuclear hormone receptor family member fax-1): WBPaper00026828 | enriched, WBPaper00061340
- flp-1 (SQPNFLRF-amide): WBPaper00024197
- flp-14 (KHEYLRF-amide 4): uncertain, WBPaper00050496
- flp-18 (SVPGVLRF-amide 3): WBPaper00006174; WBPaper00024197; WBPaper00060815; 1 more | enriched, WBPaper00061340; WBPaper00065841
- frpr-18 (FMRFamide peptide receptor frpr-18): WBPaper00050063 | enriched, WBPaper00061340; WBPaper00065841
- frpr-3 (G-protein coupled receptors family 1 profile domain-containing protein): WBPaper00055102
- gakh-1 (Protein kinase domain-containing protein): enriched, WBPaper00061340 | uncertain, WBPaper00053550
- gcy-1 (Receptor-type guanylate cyclase gcy-1): WBPaper00027174
- glc-3 (Ig-like domain-containing protein): WBPaper00024232; WBPaper00060815; WBPaper00060850 | enriched, WBPaper00061340; WBPaper00065841
- glc-4 (Glutamate-gated ChLoride channel): WBPaper00060850
- grk-2 (G protein-coupled receptor kinase 2): WBPaper00053144
- hen-1 (HEsitatioN behavior): WBPaper00005300 | enriched, WBPaper00065841
- hlh-16 (BHLH domain-containing protein): WBPaper00039859
- inx-1 (Innexin): WBPaper00034741
- inx-18 (Innexin): WBPaper00024232 | enriched, WBPaper00065841
- inx-19 (Innexin-19): WBPaper00029404; WBPaper00041675 | enriched, WBPaper00061340
- inx-7 (Innexin;Innexin-7): WBPaper00034741
- kal-1 (WAP-type 'four-disulfide core): WBPaper00004727; WBPaper00005236
- kin-29 (Serine/threonine-protein kinase kin-29): WBPaper00005098
- let-60 (Ras protein let-60): uncertain, WBPaper00003049
- lgc-35 (Gamma-aminobutyric acid receptor subunit beta): WBPaper00046442
- lgc-38 (Gamma-aminobutyric acid receptor subunit beta): WBPaper00050266; WBPaper00024232 | enriched, WBPaper00061340
- lgc-46 (putative ligand-gated ion channel 46): WBPaper00024232 | enriched, WBPaper00061340; WBPaper00065841
- lin-11 (Protein lin-11): WBPaper00006034
- lin-39 (Homeobox protein lin-39): WBPaper00060123; WBPaper00062521
- lin-41 (Protein lin-41): WBPaper00061922
- mgl-1 (G-protein coupled receptors family 3 profile domain-containing protein;putative metabotropic glutamate receptor mgl-1): WBPaper00024232; WBPaper00052914 | enriched, WBPaper00061340; WBPaper00065841
- mig-10 (Abnormal cell migration protein 10): WBPaper00041162; WBPaper00041797
- mig-32 (Polycomb group RING finger protein 3 homolog mig-32): WBPaper00064056
- mod-1 (Serotonin-gated chloride channel mod-1): WBPaper00024232; WBPaper00032881; WBPaper00040967 | enriched, WBPaper00061340; WBPaper00065841
- ncr-1 (NPC intracellular cholesterol transporter 1 homolog 1): uncertain, WBPaper00024550
- ncs-1 (Neuronal calcium sensor 1): WBPaper00004666; WBPaper00050713
- ncx-1 (Calx-beta domain-containing protein): WBPaper00043925
- ngn-1 (Helix-loop-helix protein ngn-1): WBPaper00062169
- nlg-1 (Carboxylesterase type B domain-containing protein;Neuroligin-1): WBPaper00035615; WBPaper00038444; WBPaper00055922 | enriched, WBPaper00065841
- nlp-15 (Neuropeptide-Like Protein): WBPaper00024232 | enriched, WBPaper00061340; WBPaper00065841
- nlp-58 (Neuropeptide-Like Protein): WBPaper00061368
- npr-11 (Putative neuropeptide Y receptor 11): WBPaper00036088 | enriched, WBPaper00061340; WBPaper00065841
- npr-14 (G-protein coupled receptors family 1 profile domain-containing protein): WBPaper00024232 | enriched, WBPaper00061340; WBPaper00065841
- npr-35 (G-protein coupled receptors family 1 profile domain-containing protein): WBPaper00024232 | enriched, WBPaper00061340; WBPaper00065841
- nssp-64 (neuronal small secreted protein): WBPaper00024232 | enriched, WBPaper00061340; WBPaper00065841
- octr-1 (G-protein coupled receptors family 1 profile domain-containing protein): WBPaper00031303
- pes-7 (Calponin-homology (CH) domain-containing protein): WBPaper00059357
- pkc-1 (Protein kinase C;Protein kinase C-like 1B): WBPaper00025220 | enriched, WBPaper00061340
- ser-2 (G-protein coupled receptors family 1 profile domain-containing protein;Tyramine receptor Ser-2): WBPaper00004727; WBPaper00006180; WBPaper00024620; 1 more | enriched, WBPaper00061340; WBPaper00065841
- skn-1 (BZIP domain-containing protein;Protein skinhead-1): WBPaper00051176
- spat-3 (E3 ubiquitin-protein ligase RING2 homolog spat-3): WBPaper00064056
- sra-11 (Serpentine receptor class alpha-11): WBPaper00002314; WBPaper00004727; WBPaper00024232; 2 more | enriched, WBPaper00061340; WBPaper00065841
- sri-1 (Serpentine Receptor, class H): WBPaper00053510; WBPaper00060815
- tax-6 (Serine/threonine-protein phosphatase 2B catalytic subunit): WBPaper00005148
- top-1 (DNA topoisomerase 1): WBPaper00040927
- trx-2 (Thioredoxin;putative thioredoxin-2): WBPaper00040582 | enriched, WBPaper00061340
- ttx-3 (LIM/homeobox protein ttx-3): WBPaper00033076; WBPaper00040986; WBPaper00002876; 5 more | enriched, WBPaper00061340; WBPaper00065841
- unc-17 (Vesicular acetylcholine transporter unc-17): WBPaper00049020; WBPaper00060815 | enriched, WBPaper00061340
- unc-47 (Vesicular GABA transporter): WBPaper00050266
- unc-9 (Innexin;Innexin unc-9): WBPaper00034741
- vab-2 (Ephrin RBD domain-containing protein): WBPaper00044067
- wrk-1 (Ig-like domain-containing protein): WBPaper00027182; WBPaper00028566; WBPaper00033047
- ZK757.1 (uncharacterized protein): WBPaper00024232 | enriched, WBPaper00061340; WBPaper00065841

Genes expressed here: WBPaper00024232 (17):
- chts-1 (EGF-like domain-containing protein;Peritrophic membrane chitin binding protein)
- drn-1 (GTP-binding protein drn-1)
- jnk-1 (Stress-activated protein kinase jnk-1)
- lgc-27 (Neurotransmitter-gated ion-channel ligand-binding domain-containing protein)
- tpst-1 (Protein-tyrosine sulfotransferase A)
- ldb-1 (LIM domain-binding protein 1;LIM interaction domain-containing protein)
- lin-14 (Protein lin-14)
- lat-1 (Latrophilin-like protein 1)
- des-2 (Acetylcholine receptor DES-2-like protein;Acetylcholine receptor subunit alpha-type des-2)
- B0207.7 (Protein kinase domain-containing protein)
- pll-1 (Phosphoinositide phospholipase C)
- nhx-1 (Sodium/hydrogen exchanger)
- tex-2 (SMP-LTD domain-containing protein)
- R10H10.4 (DUF3149 domain-containing protein)
- F16C3.1 (G-protein coupled receptors family 1 profile domain-containing protein)
- ckr-2 (G-protein coupled receptors family 1 profile domain-containing protein)
- snb-1 (Synaptobrevin-1)

Genes expressed here: WBPaper00024232 | enriched, WBPaper00061340 (6):
C16B8.4, gar-2, siah-1, T19C4.5, txt-19, Y40C5A.4

Genes expressed here: WBPaper00053510 (5):
- sri-12 (G protein-coupled receptor)
- srx-14 (7TM GPCR serpentine receptor class x (Srx) domain-containing protein)
- str-102 (Serpentine receptor class r-10)
- srab-3 (Serpentine Receptor, class AB (class A-like))
- sri-36 (Serpentine Receptor, class I)

Genes expressed here: WBPaper00060123 (15):
ceh-89, ceh-39, ceh-38, ceh-74, ceh-44, ceh-82, zfh-2, ceh-100, ceh-41, ceh-58, ceh-48, ceh-30, ceh-88, ceh-21, zag-1

Genes expressed here: WBPaper00060815 (4):
dop-2 glr-4 ocr-2 dop-6

Genes expressed here: enriched, WBPaper00061340 (199):
abch-1, abcx-1, abts-1, acc-4, acp-1, acr-12, ador-1, aex-6, AH9.1, AH9.6, atln-2, B0457.6, bli-2, C01G5.25, C04C3.6, C07A9.9, C08G9.1, C15H9.2, C17H12.10, C24A8.5, C25B8.8, C26D10.6, C29F7.3, C31H1.1, C34D1.4,
C50D2.2, C54G7.1, cab-1, cah-1, cah-2, cah-6, cal-4, casy-1, ccdc-149, cdh-9, cdr-4, ceh-62, cha-1, cla-1, cmd-1, cpx-1, ctbp-1, cutl-7, cysl-1, del-3, dgk-3, dmd-10, efn-4, egl-13, egl-21,
egl-4, eva-1, F08F3.1, F10E7.9, F13D12.8, F13H10.5, F14B6.2, F14H3.3, F18E9.1, F20D6.8, F22B5.4, F22B5.5, F25E5.16, F26G1.15, F29A7.4, F32A7.8, F35D2.3, F35H12.1, F44F4.15, F45D3.2, F54E4.3, F56F10.2, F58F12.3, far-1, fbxa-76,
fbxc-21, fipr-6, flp-9, fmil-1, fox-1, frm-8, gcy-6, glb-18, gly-20, gnrr-2, gogo-1, gpb-1, gpr-158, gtnt-12, gtnt-52, H01G02.3, H10D18.1, H35B03.1, his-37, his-41, hosl-1, hsp-16.41, ida-1, idpp-6, ipgm-1,
irk-1, ivns-1, jkk-1, K02F2.5, K08E7.6, K10C8.4, kin-1, lgc-43, lin-24, lntl-1, lron-3, M03C11.1, maf-1, marc-4, mec-2, mek-1, mfsd-6, nca-2, nep-26, nhr-105, nlf-1, npr-23, npr-3, nrsn-1, nssp-24,
nssp-51, paf-2, pcbd-1, pde-3, pgal-1, pghm-1, ptb-1, ptp-5.1, R07A4.2, R07E4.1, R08D7.5, R12B2.3, R12B2.8, R13H4.5, R74.8, rab-3, rbf-1, rcan-1, rgs-6, ric-4, rimb-1, rskn-2, sbt-1, shw-3, sipa-1,
slc-17.1, slo-2, snt-1, snt-5, sprr-3, srh-146, srh-184, srh-287, str-211, syd-1, T06F4.1, T10B10.4, T10B5.4, T14G11.1, T22B7.7, T27E4.1, T28D6.5, tbc-18, ten-1, tent-5, tmem-132, tpan-1, trk-1, twk-40, ule-2,
unc-104, unc-108, unc-13, unc-36, unc-38, unc-41, unc-43, W05H12.1, Y106G6G.2, Y54E10BL.3, Y57G11C.22, Y57G11C.46, Y57G11C.51, Y73F8A.5, Y75B12B.1, Y97E10C.1, ykt-6, ZC487.1, ZC581.2, ZC581.3, zig-8, ZK418.11, ZK54.3, ZK973.9

Genes expressed here: enriched, WBPaper00061340; WBPaper00065841 (63):
- R13H7.2 (G-protein coupled receptors family 1 profile domain-containing protein)
- nlp-55 (Neuropeptide-Like Protein)
- K10C9.1 (Neuropeptide-Like Protein)
- rgs-2 (RGS domain-containing protein;Regulator of G-protein signaling rgs-2)
- F40A3.7 (G-protein coupled receptors family 1 profile domain-containing protein)
- nssp-20 (Activin_recp domain-containing protein)
- glb-32 (Globin domain-containing protein)
- frpr-12 (G-protein coupled receptors family 1 profile domain-containing protein)
- ZK1320.5 (uncharacterized protein)
- frpr-13 (G-protein coupled receptors family 1 profile domain-containing protein)
- frpr-10 (G-protein coupled receptors family 1 profile domain-containing protein)
- C02B8.3 (DUF5354 domain-containing protein)
- exc-1 (IRG-type G domain-containing protein)
- Y52B11A.4 (GTP-binding protein GEM)
- pdf-1 (Pigment dispersing factor homolog pdf-1)
- nssp-53 (Neuropeptide-Like Protein)
- sprr-1 (G-protein coupled receptors family 1 profile domain-containing protein)
- K06H7.1 (uncharacterized protein)
- T01G1.2 (uncharacterized protein)
- R05G6.1 (Phospholipid scramblase)
- C14A11.5 (Death domain-containing protein)
- glam-3 (GLia Associated Membrane protein)
- nssp-75 (Protein sleepless)
- F39H12.3 (RIIa domain-containing protein)
- nssp-23 (uncharacterized protein)
- npr-16 (G-protein coupled receptors family 1 profile domain-containing protein)
- W02H3.3 (DUF148 domain-containing protein)
- K06H7.8 (Putative serine/threonine-protein kinase K06H7.1)
- irld-13 (pseudo)
- nlp-50 (Neuropeptide-Like Protein)
- glb-4 (GLOBIN domain-containing protein)
- efn-2 (Ephrin RBD domain-containing protein)
- nssp-48 (Neuropeptide-Like Protein)
- gnrr-4 (G-protein coupled receptors family 1 profile domain-containing protein)
- frpr-6 (G-protein coupled receptors family 1 profile domain-containing protein)
- H23L24.1 (Phosphatidylinositol-glycan biosynthesis class X protein)
- arrd-15 (Arrestin C-terminal-like domain-containing protein;Arrestin domain-containing protein 15)
- R13H4.7 (G_PROTEIN_RECEP_F1_2 domain-containing protein)
- R08F11.1 (Glycosyl-hydrolase family 116 catalytic region domain-containing protein;Non-lysosomal glucosylceramidase)
- nssp-80 (Neuropeptide-Like Protein)
- flp-21 (GLGPRPLRF-amide)
- F57H12.5 (Tyrosine-protein phosphatase domain-containing protein)
- srt-53 (Serpentine Receptor, class T)
- lgc-31 (Neur_chan_memb domain-containing protein;Neurotransmitter-gated ion-channel transmembrane domain-containing protein)
- egl-3 (Neuroendocrine convertase 2)
- nssp-16 (Neuropeptide-Like Protein)
- ppm-1.H (PPM-type phosphatase domain-containing protein)
- F46C5.2 (uncharacterized protein)
- sre-14 (Serpentine Receptor, class E (Epsilon))
- F54B3.4 (Neuropeptide-Like Protein)
- T22F3.11 (Major facilitator superfamily (MFS) profile domain-containing protein)
- C30F12.3 (Conserved plasma membrane protein)
- ztf-1 (Heterogeneous nuclear ribonucleoprotein C homolog)
- pdf-2 (Pigment dispersing factor homolog pdf-2)
- nlp-14 (Neuropeptide-Like Protein)
- nlp-99 (Neuropeptide-Like Protein)
- F35H12.6 (Movement protein)
- nssp-32 (Neuropeptide-Like Protein)
- gnrr-7 (G-protein coupled receptors family 1 profile domain-containing protein)
- gpx-7 (Glutathione peroxidase)
- C39B10.1 (G-protein coupled receptors family 1 profile domain-containing protein)
- DH11.5 (C2 domain-containing protein)
- C37C3.11 (DUF2975 domain-containing protein)

Genes expressed here: enriched, WBPaper00065841 (114):
- glb-13 (Globin-related protein glb-13)
- F22H10.6 (HSF_DOMAIN domain-containing protein)
- F36H9.7 (UPAR/Ly6 domain-containing protein)
- dmsr-8 (G-protein coupled receptors family 1 profile domain-containing protein)
- T05A8.8 (Mediator complex subunit 15)
- F46A8.9 (pseudo)
- C02D4.12 (ncRNA)
- bus-1 (Acyltransferase)
- acbp-7 (ACB domain-containing protein)
- npr-4 (G-protein coupled receptors family 1 profile domain-containing protein)
- kmo-2 (FAD-binding domain-containing protein)
- anr-4 (ncRNA)
- gcy-33 (Soluble guanylate cyclase gcy-33;guanylate cyclase)
- ZC266.1 (G-protein coupled receptors family 1 profile domain-containing protein)
- nssp-35 (Activin_recp domain-containing protein)
- mgl-2 (G-protein coupled receptors family 3 profile domain-containing protein)
- F22F7.7 (Gamma-glutamylcyclotransferase;glutathione-specific gamma-glutamylcyclotransferase)
- Y9C9A.16 (Sulfide:quinone oxidoreductase, mitochondrial)
- F13B12.2 (Major facilitator superfamily (MFS) profile domain-containing protein)
- pamn-1 (putative peptidylglycine alpha-hydroxylating monooxygenase)
- T21C9.11 (DUF4149 domain-containing protein)
- srsx-17 (G-protein coupled receptors family 1 profile domain-containing protein)
- srd-51 (Serpentine receptor class delta-51)
- linc-79 (ncRNA)
- W02H3.2 (pseudo)
- srz-24 (Serpentine Receptor, class Z)
- str-255 (Serpentine receptor class r-10)
- slcr-46.1 (SoLute Carrier family Related)
- M04B2.7 (uncharacterized protein)
- ser-4 (G-protein coupled receptors family 1 profile domain-containing protein)
- frpr-11 (G-protein coupled receptors family 1 profile domain-containing protein)
- try-16 (TRYpsin-like protease)
- T25B9.3 (Cystatin domain-containing protein)
- tag-278 (Putative protein tag-278)
- T22F3.10 (Major facilitator superfamily (MFS) profile domain-containing protein)
- M05D6.1 (Protein kinase domain-containing protein)
- flp-2 (SPREPIRF-amide)
- fbxb-67 (F-box domain-containing protein)
- ctsa-4.2 (Carboxypeptidase)
- F46A8.1 (pseudo)
- srd-49 (G-protein coupled receptors family 1 profile domain-containing protein)
- B0207.10 (uncharacterized protein)
- oac-24 (Acyltransferase)
- F41E7.6 (Choline/carnitine acyltransferase domain-containing protein)
- AH9.4 (putative G-protein coupled receptor AH9.4)
- acsd-1 (2-amino-3-carboxymuconate-6-semialdehyde decarboxylase)
- glb-6 (Globin-like protein 6)
- daf-38 (G-protein coupled receptor daf-38)
- F26F12.8 (uncharacterized protein)
- hsp-16.21 (SHSP domain-containing protein)
- T14G8.4 (Transformation transcription protein)
- F46A8.13 (ncRNA)
- sto-2 (Stomatin-2)
- suro-1 (Putative carboxypeptidase suro-1)
- nhr-6 (Nuclear hormone receptor family member nhr-6)
- nhr-27 (Nuclear hormone receptor family member nhr-27)
- F46A8.11 (DUF7154 domain-containing protein)
- F29G6.1 (Kazal-like domain-containing protein)
- odr-2 (Homolog of Odr-2 (Two);Protein quiver;Protein sleepless)
- H14E04.3 (Bestrophin homolog)
- ugt-57 (glucuronosyltransferase)
- nlp-41 (Neuropeptide-Like Protein)
- F59B8.1 (Daxx;SPX domain-containing protein;uncharacterized protein)
- tyra-3 (G-protein coupled receptors family 1 profile domain-containing protein)
- spe-15 (Myosin VI cargo binding domain-containing protein;Myosin motor domain-containing protein)
- clec-262 (PAN-3 domain-containing protein)
- nanp-1 (Phosphoglycolate phosphatase)
- sre-6 (Serpentine receptor class epsilon-6)
- Y77E11A.16 (Serpentine Receptor, class D (Delta))
- ZK863.1 (G-protein coupled receptors family 1 profile domain-containing protein)
- snt-7 (C2 domain-containing protein)
- ins-25 (INSulin related)
- R03D7.15 (Phage protein)
- gnrr-5 (G-protein coupled receptors family 1 profile domain-containing protein)
- T19D7.5 (uncharacterized protein)
- srbc-19 (Serpentine Receptor, class BC (Class B-like))
- npr-33 (G-protein coupled receptors family 1 profile domain-containing protein)
- Y43F8C.11 (G_PROTEIN_RECEP_F1_2 domain-containing protein)
- C49C8.6 (uncharacterized protein)
- tba-9 (Tubulin alpha chain)
- ppcd-1 (Flavoprotein domain-containing protein)
- glb-29 (Globin domain-containing protein)
- mtcl-1 (Girdin)
- nlp-61 (Neuropeptide-Like Protein)
- C10A4.3 (DUF975 family protein)
- F54B3.2 (uncharacterized protein)
- C35D10.12 (Methyltransferase type 11 domain-containing protein)
- srsx-20 (pseudo)
- E01G4.7 (pseudo)
- pgp-12 (P-GlycoProtein related)
- sulp-3 (Sulfate permease family protein 3)
- B0198.2 (Transmembrane protein 196)
- Y22D7AR.12 (pseudo)
- R05A10.1 (Abnormal cell migration protein 18-like fibronectin type I domain-containing protein)
- ptr-10 (SSD domain-containing protein)
- tmem-189 (Lipid desaturase domain-containing protein)
- bra-1 (MYND-type domain-containing protein)
- Y57E12AR.1 (BPTI/Kunitz inhibitor domain-containing protein)
- T05C1.2 (Protease III)
- F10G2.2 (DUF19 domain-containing protein)
- nssp-18 (U-scoloptoxin(04)-)
- tsp-20 (Tetraspanin)
- sri-2 (Serpentine Receptor, class H)
- skr-21 (SKP1 component POZ domain-containing protein)
- nlp-53 (Neuropeptide-Like Protein)
- ins-29 (INSulin related)
- clec-261 (C-type lectin domain-containing protein)
- ins-1 (Insulin-like peptide INSL5)
- C50E3.6 (Ig-like domain-containing protein)
- tyra-2 (Tyramine receptor tyra-2)
- B0034.5 (G-protein coupled receptors family 1 profile domain-containing protein)
- nep-1 (Neprilysin-1)
- gcy-29 (Receptor-type guanylate cyclase gcy-29)
- F26F12.5 (FIP (Fungus-Induced Protein) Related)

Identifier: WBbt:0003961
Parent terms: is a AIY; is a head neuron; is a embryonic cell; part of ventral ganglion (post)
